Wnt receptor activity
Homo sapiens, Gene Ontology annotations

Combining with a Wnt protein and transmitting the signal across the plasma membrane to initiate a change in cell activity.

Identifier: GO:0042813
Synonyms: Wnt-activated receptor activity
Parent terms: is a transmembrane signaling receptor activity
Aspect: molecular function
Evidence codes: IBA biological aspect of ancestor; IC inferred by curator; IDA direct assay; IEA electronic annotation; IMP mutant phenotype; ISS sequence or structural similarity; NAS non-traceable author statement; TAS traceable author statement

Genes annotated directly (15):
- FZD7 (frizzled class receptor 7): enables, NAS (part of Wnt signaling pathway, planar cell polarity pathway; has input WNT11; part of Wnt signaling pathway, planar cell polarity pathway; has input WNT5A) PMID:24431302; IDA PMID:28733458; IBA; IEA
- FZD3 (frizzled class receptor 3): enables, IC PMID:19038973; NAS (part of Wnt signaling pathway, planar cell polarity pathway; has input WNT11; part of Wnt signaling pathway, planar cell polarity pathway; has input WNT5A) PMID:24431302; IBA; IEA
- PKD1 (polycystin 1, transient receptor potential channel interacting): enables, IDA PMID:27214281
- LRP5 (LDL receptor related protein 5): enables, IDA PMID:24706814; IDA PMID:25920554; IEA; ISS
- FZD5 (frizzled class receptor 5): enables, IDA (has input FB:FBgn0284084; part of canonical Wnt signaling pathway) PMID:15459103; TAS (has input WNT7A; part of synapse assembly) PMID:24449494; IDA PMID:26908622; IDA PMID:28733458; 3 more
- RYK (receptor like tyrosine kinase): enables, ISS
- FZD2 (frizzled class receptor 2): enables, NAS (part of Wnt signaling pathway, planar cell polarity pathway; has input WNT11; part of Wnt signaling pathway, planar cell polarity pathway; has input WNT5A) PMID:24431302; IDA PMID:28733458; IBA; IEA
- FZD4 (frizzled class receptor 4): enables, IDA PMID:28733458; IEA; IBA
- FZD9 (frizzled class receptor 9): enables, TAS PMID:9147651; ISS; IEA
- FZD6 (frizzled class receptor 6): enables, IDA PMID:10347172; NAS (part of Wnt signaling pathway, planar cell polarity pathway; has input WNT11; part of Wnt signaling pathway, planar cell polarity pathway; has input WNT5A) PMID:24431302; IBA
- LRP6 (LDL receptor related protein 6): enables, IDA (part of Wnt signaling pathway) PMID:11357136; IMP PMID:34896607; IEA
- FZD8 (frizzled class receptor 8): enables, TAS PMID:11295046; IDA PMID:28733458; IBA; IEA
- ROR1 (ROR family WNT receptor 1): enables, IMP PMID:27162350
- FZD10 (frizzled class receptor 10): enables, TAS PMID:10448064; IDA PMID:28733458
- FZD1 (frizzled class receptor 1): enables, IDA (has input WNT3A; has input WNT3; has input WNT1; has input WNT2) PMID:10557084; NAS (has input WNT1; part of canonical Wnt signaling pathway) PMID:23461676; TAS (has input WNT3A; part of synapse assembly) PMID:24449494; IDA PMID:28733458; 2 more

Shown not to apply (1):
- TSPAN12 (tetraspanin 12): enables, ISS
